Phenotype: tracheal branch primordium
Species: Drosophila melanogaster
Database: FlyBase phenotype annotations (phenotypic class, or the anatomical structure affected)
Description: Developing tracheal branch of the embryo.
Identifier: FBbt:00005574
Synonyms: embryonic trachea
Parent terms: is a primordium
Child terms with annotated genes: tracheal lateral trunk anterior branch primordium (11); tracheal lateral trunk posterior branch primordium (6); tracheal lateral trunk primordium (17); tracheal transverse connective primordium (5); dorsal tracheal branch primordium (23); spiracular tracheal branch primordium (1); ganglionic tracheal branch primordium (21); visceral tracheal branch primordium (6); tracheal dorsal trunk primordium (45)

Genes whose perturbation gives this phenotype (29):
- scb (scab): scb<Vol-3> PMID:17034783
- rho (rhomboid): rho<PΔ5> PMID:16831830
- dnd (dead end): dnd<1> PMID:35019140
- rl (rolled): rl<10a> PMID:16831830
- form3 (formin 3): form3<1> PMID:35563844
- arm (armadillo): arm<4> PMID:8598294; arm<8> PMID:8598294
- verm (vermiform): verm<a.hs.PM> (heat sensitive) PMID:18428030
- Cdk4 (Cyclin-dependent kinase 4): Cdk4<3> (germline clone, maternal effect) PMID:12586062
- Egfr (Epidermal growth factor receptor): Egfr<f2> PMID:16831830
- Taldo (Transaldolase): tal<unspecified> PMID:17439302
- trh (trachealess): trh<1> PMID:8557198; trh<2> PMID:11740943; trh<10512> PMID:8557198
- kkv (krotzkopf verkehrt): kkv<IB22> PMID:40920808
- shot (short stop): shot<3> PMID:35019140
- wat (waterproof): wat<ΔR> (embryonic stage 17) PMID:24183938; wat<ΔG> (embryonic stage 17) PMID:24183938
- Rop (Ras opposite): Rop<A3> PMID:7917291; Rop<G27> PMID:7917291
- Stat92E (Signal-transducer and activator of transcription protein at 92E): Stat92E<6349> (germline clone) PMID:16277982
- Nrg (Neuroglian): Nrg<unspecified> PMID:12782686
- N (Notch): N<55e11> PMID:10225995; N<l1N-ts1> PMID:10225995
- Mkp3 (Mitogen-activated protein kinase phosphatase 3): Mkp3<M76-R2b> PMID:16831830
- shg (shotgun): shg<2> PMID:16831830; shg<E17B> PMID:8598294; shg<10469> PMID:8598294; 2 more
- LanB1 (LanB1): LanB1<1B1> PMID:19906841
- hop (hopscotch): hop<2> (germline clone, maternal effect) PMID:12586062
- btl (breathless): btl<H82Δ11> PMID:16831830
- Atpalpha (Na pump alpha subunit): Atpα<unspecified> PMID:12782686
- dome (domeless): dome<unspecified> (germline clone) PMID:16277982
- wrm1 (wurmchen 1): wrm1<A> PMID:32361005
- stac (staccato): stac<3B20> PMID:35019140
- nrv2 (nervana 2): nrv2<unspecified> PMID:12782686
- Akt (Akt kinase): Akt<1> PMID:11740943

Further genes annotated to more specific terms (60):
2L0439, awd, bnl, bou, bs, caps, Cdc42, comm, conv, crp, cv-c, dmt, dpy, drn, elB, emp, ems, fang, Fas2, foi, Gli, gloin, grh, Gyc76C, hh,
jing, kni, kst, Lac, Lam, lolal, mmy, Moe, Mrtf, mys, noc, pck, pio, pnt, put, pyd, Rab35, Rab39, RhoGAP93B, rib, robo1, robo2, rtv, salm, Sec24CD,
Sec5, shi, sinu, sli, sty, tgo, trn, vari, vvl, wg
